Organism: Dictyostelium discoideum
Source: Gene Ontology annotations
Aspect: molecular function
Evidence codes: IEA electronic annotation

Genes annotated directly: enables, IEA (102):
DDB_G0281455 DDB_G0294346 DDB_G0274753 DDB_G0281535 DDB_G0276387 DDB_G0269036 DDB_G0267780 DDB_G0281491 DDB_G0277365 DDB_G0293918 DDB_G0293964 DDB_G0268340 DDB_G0294236 DDB_G0267304 DDB_G0270950 DDB_G0277711 DDB_G0270886 DDB_G0276313 DDB_G0276983 DDB_G0294180 DDB_G0292260 DDB_G0270792 DDB_G0291940 DDB_G0270954 DDB_G0281941
DDB_G0291964 DDB_G0292796 DDB_G0270770 DDB_G0281297 DDB_G0276171 DDB_G0279389 DDB_G0271452 DDB_G0292060 DDB_G0291884 DDB_G0280031 DDB_G0280521 DDB_G0273345 DDB_G0273327 DDB_G0267326 DDB_G0279691 DDB_G0285305 DDB_G0269266 DDB_G0277521 DDB_G0293490 DDB_G0269056 DDB_G0271018 DDB_G0268524 DDB_G0279127 DDB_G0280011 DDB_G0276981
DDB_G0286823 DDB_G0273761 DDB_G0267338 DDB_G0270860 DDB_G0292372 DDB_G0291223 DDB_G0270464 DDB_G0285835 DDB_G0293818 DDB_G0291958 DDB_G0268944 DDB_G0289107 DDB_G0291878 DDB_G0292452 DDB_G0291620 DDB_G0282753 DDB_G0293350 DDB_G0293630 DDB_G0267210 DDB_G0285325 DDB_G0275943 DDB_G0286547 DDB_G0285841 DDB_G0267366 DDB_G0294338
DDB_G0267212 DDB_G0279055 DDB_G0293152 DDB_G0270458 DDB_G0292338 DDB_G0267342 DDB_G0267240 DDB_G0276197 DDB_G0268508 DDB_G0282797 DDB_G0294320 DDB_G0268608 DDB_G0275221 DDB_G0270852 DDB_G0289805 DDB_G0293764 DDB_G0268580 DDB_G0272400 DDB_G0267356 DDB_G0269098 DDB_G0273879 DDB_G0274837 DDB_G0270650 DDB_G0267362 DDB_G0285089
DDB_G0285317 DDB_G0272290

Further genes annotated to more specific terms (1):
nola4

GO term: RNA-directed DNA polymerase activity
Catalysis of the reaction: a 2'-deoxyribonucleoside 5'-triphosphate + DNA(n) = diphosphate + DNA(n+1); RNA-template-directed extension of the 3'-end of a DNA strand by one deoxynucleotide at a time.
Identifier: GO:0003964
Parent terms: is a DNA polymerase activity
Child terms with annotated genes: telomerase activity (1)
